2,4-dinitrophenol
Homo sapiens, DSigDB

Evidence: PubChem bioassay activity

Targets (5):
- AHR (aryl hydrocarbon receptor): Potency 24.4355 uM
- AR (androgen receptor): Potency 61.1306 uM
- HCRTR1 (hypocretin receptor 1)
- MITF (melanocyte inducing transcription factor)
- NFE2L2 (NFE2 like bZIP transcription factor 2): Ratio Potency (uM) 21.6899 uM; Potency 48.7553 uM; Potency 66.8242 uM
